Organism: Homo sapiens
Source: Enrichr library Rummagene signatures
Set type: gene sets mined from supplementary tables of open-access papers
Resource: https://rummagene.com/

Labelled up (149):
- ACAT2 (acetyl-CoA acetyltransferase 2)
- ANLN (anillin, actin binding protein)
- ASF1B (anti-silencing function 1B histone chaperone)
- ATAD2 (ATPase family AAA domain containing 2)
- ATL3 (atlastin GTPase 3)
- AUNIP (aurora kinase A and ninein interacting protein)
- AURKB (aurora kinase B)
- BRI3BP (BRI3 binding protein)
- CCND3 (cyclin D3)
- CCNE1 (cyclin E1)
- CCNE2 (cyclin E2)
- CDC25A (cell division cycle 25A)
- CDC45 (cell division cycle 45)
- CDCA3 (cell division cycle associated 3)
- CDCA4 (cell division cycle associated 4)
- CDCA5 (cell division cycle associated 5)
- CDK2 (cyclin dependent kinase 2)
- CENPI (centromere protein I)
- CENPL (centromere protein L)
- CENPM (centromere protein M)
- CEP128 (centrosomal protein 128)
- CFAP20 (cilia and flagella associated protein 20)
- CHAF1A (chromatin assembly factor 1 subunit A)
- CHAF1B (chromatin assembly factor 1 subunit B)
- CIP2A (cellular inhibitor of PP2A)
- CKLF (chemokine like factor)
- CKS1B (CDC28 protein kinase regulatory subunit 1B)
- CLCC1 (chloride channel CLIC like 1)
- CMC2 (C-X9-C motif containing 2)
- CNIH2 (cornichon family AMPA receptor auxiliary protein 2)
- DCTPP1 (dCTP pyrophosphatase 1)
- DDIAS (DNA damage induced apoptosis suppressor)
- DIAPH1 (diaphanous related formin 1)
- DONSON (DNA replication fork stabilization factor DONSON)
- DSCC1 (DNA replication and sister chromatid cohesion 1)
- DTL (denticleless E3 ubiquitin protein ligase adapter)
- DTNA (dystrobrevin alpha)
- DUT (deoxyuridine triphosphatase)
- E2F2 (E2F transcription factor 2)
- EFHD2 (EF-hand domain family member D2)
- EXO1 (exonuclease 1)
- FANCD2 (FA complementation group D2)
- FEN1 (flap structure-specific endonuclease 1)
- FIGNL1 (fidgetin like 1)
- GINS2 (GINS complex subunit 2)
- GINS4 (GINS complex subunit 4)
- GPSM2 (G protein signaling modulator 2)
- H4C1 (H4 clustered histone 1)
- H4C11 (H4 clustered histone 11)
- H4C12 (H4 clustered histone 12)
- H4C13 (H4 clustered histone 13)
- H4C14 (H4 clustered histone 14)
- H4C15 (H4 clustered histone 15)
- H4C16 (H4 histone 16)
- H4C2 (H4 clustered histone 2)
- H4C3 (H4 clustered histone 3)
- H4C4 (H4 clustered histone 4)
- H4C5 (H4 clustered histone 5)
- H4C6 (H4 clustered histone 6)
- H4C8 (H4 clustered histone 8)
- H4C9 (H4 clustered histone 9)
- HAUS8 (HAUS augmin like complex subunit 8)
- HIRIP3 (HIRA interacting protein 3)
- HJURP (Holliday junction recognition protein)
- HMMR (hyaluronan mediated motility receptor)
- HNRNPAB (heterogeneous nuclear ribonucleoprotein A/B)
- HPRT1 (hypoxanthine phosphoribosyltransferase 1)
- IL17RB (interleukin 17 receptor B)
- INCENP (inner centromere protein)
- IPO9 (importin 9)
- IQCC (IQ motif containing C)
- KIF11 (kinesin family member 11)
- KIF14 (kinesin family member 14)
- KIF15 (kinesin family member 15)
- KIF2C (kinesin family member 2C)
- KIF4A (kinesin family member 4A)
- KIF4B (kinesin family member 4B)
- KIFC1 (kinesin family member C1)
- KNTC1 (kinetochore associated 1)
- LMNB1 (lamin B1)
- LRP8 (LDL receptor related protein 8)
- LRR1 (leucine rich repeat protein 1)
- LRRCC1 (leucine rich repeat and coiled-coil centrosomal protein 1)
- MANF (mesencephalic astrocyte derived neurotrophic factor)
- MASTL (microtubule associated serine/threonine kinase like)
- MCM10 (minichromosome maintenance 10 replication initiation factor)
- MCM2 (minichromosome maintenance complex component 2)
- MCM3 (minichromosome maintenance complex component 3)
- MCM4 (minichromosome maintenance complex component 4)
- MCM5 (minichromosome maintenance complex component 5)
- MCM6 (minichromosome maintenance complex component 6)
- MCM7 (minichromosome maintenance complex component 7)
- MELK (maternal embryonic leucine zipper kinase)
- MXD3 (MAX dimerization protein 3)
- NCAPD2 (non-SMC condensin I complex subunit D2)
- NEK2 (NIMA related kinase 2)
- NEMP1 (nuclear envelope integral membrane protein 1)
- NR2C2AP (nuclear receptor 2C2 associated protein)
- NT5C3A (5'-nucleotidase, cytosolic IIIA)
- NUSAP1 (nucleolar and spindle associated protein 1)
- ORC6 (origin recognition complex subunit 6)
- PAK1IP1 (PAK1 interacting protein 1)
- PAQR4 (progestin and adipoQ receptor family member 4)
- PARP2 (poly(ADP-ribose) polymerase 2)
- PBK (PDZ binding kinase)
- PCNA (proliferating cell nuclear antigen)
- POC1A (POC1 centriolar protein A)
- POLA1 (DNA polymerase alpha 1, catalytic subunit)
- POLD3 (DNA polymerase delta 3, accessory subunit)
- POLE2 (DNA polymerase epsilon 2, accessory subunit)
- POLQ (DNA polymerase theta)
- PRPS2 (phosphoribosyl pyrophosphate synthetase 2)
- PSRC1 (proline and serine rich coiled-coil 1)
- RACGAP1 (Rac GTPase activating protein 1)
- RAD54B (RAD54 homolog B)
- RANGAP1 (Ran GTPase activating protein 1)
- RECQL4 (RecQ like helicase 4)
- RFC4 (replication factor C subunit 4)
- RFC5 (replication factor C subunit 5)
- RFWD3 (ring finger and WD repeat domain 3)
- RMI2 (RecQ mediated genome instability 2)
- RNASEH2A (ribonuclease H2 subunit A)
- RPA2 (replication protein A2)
- RRM1 (ribonucleotide reductase catalytic subunit M1)
- RSRC1 (arginine and serine rich coiled-coil 1)
- SAC3D1 (SAC3 domain containing 1)
- SFN (stratifin)
- SIVA1 (SIVA1 apoptosis inducing factor)
- SPC25 (SPC25 component of NDC80 kinetochore complex)
- SPDL1 (spindle apparatus coiled-coil protein 1)
- STIL (STIL centriolar assembly protein)
- STMN1 (stathmin 1)
- SUPT16H (SPT16 homolog, facilitates chromatin remodeling subunit)
- TCF19 (transcription factor 19)
- TEDC2 (tubulin epsilon and delta complex 2)
- TIMELESS (timeless circadian regulator)
- TMPO (thymopoietin)
- TTK (TTK protein kinase)
- TUBA1A (tubulin alpha 1a)
- TUBA1C (tubulin alpha 1c)
- TUBB (tubulin beta class I)
- TYMS (thymidylate synthetase)
- UBE2T (ubiquitin conjugating enzyme E2 T)
- UBR7 (ubiquitin protein ligase E3 component n-recognin 7)
- UHRF1 (ubiquitin like with PHD and ring finger domains 1)
- UNG (uracil DNA glycosylase)
- UTP4 (UTP4 small subunit processome component)
- WDR76 (WD repeat domain 76)
- ZWINT (ZW10 interacting kinetochore protein)

Gene set: PMC7893923-13058 2021 1402 MOESM1 ESM.xlsx-160 Genes up-down-up-Unnamed 3
Study: PMC7893923
